SUMO polymer binding
Gallus gallus, Gene Ontology annotations

Binding to a polymer of the small ubiquitin-like protein SUMO.

Identifier: GO:0032184
Synonyms: Smt3 polymer binding
Parent terms: is a SUMO binding
Aspect: molecular function
Evidence codes: IBA biological aspect of ancestor; IEA electronic annotation

Genes annotated directly (2):
- SIMC1 (SUMO interacting motifs containing 1): enables, IBA; IEA
- SOBP (sine oculis binding protein homolog): enables, IEA
